# negative regulation of osteoblast differentiation

Organism: Homo sapiens
Source: Harmonizome dataset GO Biological Process Annotations 2023
Set type: biological process
Association: gene-biological process associations from curated gene annotations
Measurement: association by literature curation

Any process that stops, prevents, or reduces the frequency, rate or extent of osteoblast differentiation. (Gene Ontology, GO_0045668)

Genes (33):
BAMBI, CDK6, CHRD, CITED1, CRIM1, FGF23, GDF10, GREM1, HDAC9, LIMD1, LRP5, MEN1, NBR1, NOCT, NOG, NOTCH1, PPARG, PTCH1, RANBP3L, RIOX1, RORB, SEMA4D, SKI, SMAD6, SOX9,
SUFU, TMEM53, TMEM64, TNFAIP6, TNN, TRPM4, TWIST1, TWIST2

Link: http://amigo.geneontology.org/amigo/term/GO_0045668
